Organism: Homo sapiens
Source: Gene Ontology annotations
Aspect: molecular function
Evidence codes: IDA direct assay

Genes annotated directly (1):
- COQ9 (coenzyme Q9): enables, IDA PMID:30661980; IDA PMID:38425362

Further genes annotated to more specific terms (37):
ABCA4, ADH4, ADH7, ALDH1A2, CRABP1, CRABP2, CYP26A1, CYP26B1, CYP26C1, CYP27C1, CYP2W1, FABP5, IGF2R, LCN12, LRAT, NR2F2, OPN3, OPN4, OPN5, PTGDS, RARA, RBP1, RBP2, RBP3, RBP4,
RBP5, RBP7, RGR, RHO, RLBP1, RXRA, SERPINA5, UGT1A1, UGT1A3, UGT1A7, UGT1A8, UGT1A9

GO term: isoprenoid binding
Binding to an isoprenoid compound, isoprene (2-methylbuta-1,3-diene) or compounds containing or derived from linked isoprene (3-methyl-2-butenylene) residues.
Identifier: GO:0019840
Parent terms: is a lipid binding
Child terms with annotated genes: retinoid binding (37)
